# Peters anomaly

Organism: Danio rerio
Source: Alliance of Genome Resources disease annotations
Evidence codes: IEA electronic annotation

A corneal disease characterized by a central corneal leukoma and absence of the posterior corneal stroma and Descemet membrane that has material basis in mutation in the PAX6 gene on chromosome 11p13, the PITX2 gene on chromosome 4q25, the CYP1B1 gene on chromosome 2p22.2, or the FOXC1 gene on chromosome 6p25.3.

Associated genes (4):
- caprin2 (caprin family member 2): implicated via orthology, IEA based on Caprin2 (Mmu)
- cyp1b1 (cytochrome P450 family 1 subfamily B member 1): implicated via orthology, IEA based on CYP1B1 (Hsa)
- pax6a (paired box 6a): implicated via orthology, IEA based on Pax6 (Mmu)
- pax6b (paired box 6b): implicated via orthology, IEA based on Pax6 (Mmu)

Further genes annotated to more specific terms (2):
- b3glcta (beta 3-glucosyltransferase a)
- b3glctb (beta 3-glucosyltransferase b)

Identifier: DOID:0060673
Parent terms: is a anterior segment dysgenesis 5; is a Corneal Opacity
Child terms with annotated genes: Peters plus syndrome (2)
